microRNA: hsa-miR-27a-3p (part 3 of 4)
Species: Homo sapiens
Database: DIANA-TarBase v9

Targets supported by Microarrays, continued:
RARRES2, RASL10A, RASL11A, RASSF6, RBM46, RBP5, RDH8, REEP6, REG3G, RELB, REM2, RFPL3, RFX4, RGL3, RHAG, RHBDD2, RHBDF2, RHCG, RIMS1, RIN2, RIN3, RLN1, RLN2, RLN3, RNASE2,
RNASE3, RNASE6, RNF166, RNF175, RNF186, RNF207, RNF212B, RNLS, ROPN1, RORB, RP1L1, RPH3A, RPS4Y1, RPUSD1, RRH, RSKR, RSPH14, RTN4R, RTP1, S100A12, S100A6, S100A7, S100A7A, SALL3, SAMD3,
SAMD5, SAPCD2, SAXO1, SAXO2, SCEL, SCGB2A1, SCGB2A2, SCGB3A1, SCGB3A2, SCML4, SCN11A, SCNN1D, SCUBE3, SDF2L1, SDR9C7, SDSL, SEMG2, SEPTIN1, SEPTIN6, SERP2, SERPINB11, SERPINB12, SERPING1, SERPINI2, SFTA2,
SFTA3, SFTPB, SGCD, SGCG, SH2D1A, SH2D6, SH3GL3, SHC2, SHC4, SHCBP1L, SHISA9, SHOX, SIGIRR, SIGLEC10, SIGLEC6, SIGLEC7, SIRPB1, SIRPG, SIRT3, SIRT4, SKAP1, SKIDA1, SLA, SLC13A2, SLC16A4,
SLC17A6, SLC18A1, SLC1A7, SLC22A11, SLC22A16, SLC22A2, SLC22A25, SLC25A18, SLC25A42, SLC25A53, SLC27A6, SLC28A3, SLC2A2, SLC34A1, SLC34A3, SLC35D4, SLC35G3, SLC43A3, SLC44A3, SLC48A1, SLC5A10, SLC5A11, SLC66A1, SLC6A13, SLC6A15,
SLC6A16, SLC7A4, SLC8A3, SLC9A5, SLCO1B3, SLCO6A1, SLIT3, SLN, SMAD6, SMARCD3, SMIM1, SMIM21, SMPD2, SMPX, SMR3A, SMR3B, SMTN, SNCA, SNHG28, SNRPA, SNTG2, SNX29, SNX8, SOFU1, SOST,
SOX1, SOX30, SPAG11A, SPAM1, SPARC, SPATA16, SPATA19, SPATA31H1, SPATS1, SPEF2, SPEM2, SPG21, SPIN2A, SPIN3, SPINK13, SPINK2, SPINK4, SPINT3, SPP1, SPRR3, SPRR4, SPRY3, SPTLC3, SPTSSB, SRGAP2C,
SRGAP3, SSH3, SSMEM1, SST, SSTR1, SSTR4, SSX1, SSX3, ST18, STAT4, STATH, STK32B, STK32C, STPG1, STPG4, STX10, SULF1, SULT1E1, SULT2A1, SV2C, SVIP, SYCE1L, SYCE2, SYNE3, SYNGR1,
SYPL2, SYT9, SYTL1, SYTL3, TAF1L, TAFA4, TAFAZZIN, TAGLN, TAL2, TAPBP, TARBP2, TASL, TBC1D10A, TBC1D10B, TBC1D19, TBC1D28, TBX21, TBX5, TCEA2, TCERG1L, TCF15, TCF7L1, TCN2, TCP10L3, TECPR1,
TECRL, TECTB, TEKT2, TERB1, TESC, TESHL, TEX101, TEX15, TEX28, TEX38, TEX47, TFAP2D, TFDP3, TGFB1I1, TGFB2, TGM4, TGM7, TIGD4, TIGIT, TIMD4, TIMM8A, TIMP4, TLL1, TLR3, TLR4,
TLR5, TM4SF4, TMA16, TMC1, TMC2, TMCO2, TMEM108, TMEM120B, TMEM125, TMEM144, TMEM151A, TMEM151B, TMEM154, TMEM160, TMEM190, TMEM205, TMEM212, TMEM213, TMEM232, TMEM253, TMEM255A, TMEM31, TMEM45B, TMEM63C, TMEM74B,
TMEM8B, TMEM92, TMIGD3, TMPRSS11B, TMPRSS11E, TMPRSS4, TMPRSS5, TMSB4Y, TNFRSF13C, TNFRSF19, TNFRSF8, TNFRSF9, TNFSF14, TNFSF4, TNIP3, TNNT1, TOM1, TP63, TP73, TPGS1, TPH1, TRAPPC3L, TRARG1, TRAT1, TRHR,
TRIM16L, TRIM51, TRMT10A, TRPC5, TRPC6, TRPM4, TSBP1, TSHB, TSPAN15, TSPAN4, TSPYL6, TSSC4, TSSK2, TSTD2, TTBK1, TTLL11, TTLL9, TVP23A, TWIST1, TXLNB, TYROBP, UBASH3A, UBE2M, UBE3D, UFSP1,
UGT2B28, UGT3A1, UNC45B, UNC5D, UPK1B, UPP2, UPRT, USHBP1, UTS2R, VAMP4, VAV1, VEPH1, VMO1, WDR25, WDR97, WFDC10A, WFDC12, WFDC13, WFDC3, WFDC8, WFDC9, WFIKKN1, WNT1, WNT11, WNT8A,
WRAP73, WT1, XAF1, XAGE3, XKR6, XKR7, YIF1B, YPEL4, ZBED2, ZBTB47, ZBTB48, ZCWPW2, ZFP28, ZFP3, ZFP69, ZFYVE28, ZMAT4, ZNF114, ZNF169, ZNF208, ZNF236-DT, ZNF300, ZNF345, ZNF469, ZNF471,
ZNF488, ZNF492, ZNF501, ZNF521, ZNF524, ZNF528, ZNF536, ZNF556, ZNF571, ZNF596, ZNF607, ZNF624, ZNF649, ZNF658, ZNF667, ZNF684, ZNF705G, ZNF75D, ZNF777, ZNF784, ZNF79, ZNF793, ZNF804B, ZNF853, ZNF99,
ZP4, ZPBP2, ZSCAN10, ZSCAN26, ZSWIM2

Targets supported by Microarrays, PAR-CLIP (133):
- VWDE (von Willebrand factor D and EGF domains)
- HERC6 (HECT and RLD domain containing E3 ubiquitin protein ligase family member 6)
- LSM14B (LSM family member 14B)
- WTIP (WT1 interacting protein)
- PIGQ (phosphatidylinositol glycan anchor biosynthesis class Q)
- NUMA1 (nuclear mitotic apparatus protein 1)
- MAMLD1 (mastermind like domain containing 1)
- TOR2A (torsin family 2 member A)
- TBC1D22B (TBC1 domain family member 22B)
- RBM18 (RNA binding motif protein 18)
- CHST15 (carbohydrate sulfotransferase 15)
- NEU3 (neuraminidase 3)
- LDHB (lactate dehydrogenase B)
- CYP2S1 (cytochrome P450 family 2 subfamily S member 1)
- OLR1 (oxidized low density lipoprotein receptor 1)
- MAGEL2 (MAGE family member L2)
- FPGS (folylpolyglutamate synthase)
- SEMA4B (semaphorin 4B)
- ZNF502 (zinc finger protein 502)
- ARHGDIA (Rho GDP dissociation inhibitor alpha)
- C11orf58 (chromosome 11 open reading frame 58)
- DGKA (diacylglycerol kinase alpha)
- G6PC3 (glucose-6-phosphatase catalytic subunit 3)
- FGF9 (fibroblast growth factor 9)
- TMEM225 (transmembrane protein 225)
- CEP170B (centrosomal protein 170B)
- COL11A2 (collagen type XI alpha 2 chain)
- AXIN1 (axin 1)
- UGT1A1 (UDP glucuronosyltransferase family 1 member A1)
- CSTF2T (cleavage stimulation factor subunit 2 tau variant)
- SPEM1 (spermatid maturation 1)
- TNR (tenascin R)
- DNPEP (aspartyl aminopeptidase)
- AIF1L (allograft inflammatory factor 1 like)
- PRR12 (proline rich 12)
- ZC3H7B (zinc finger CCCH-type containing 7B)
- USP2 (ubiquitin specific peptidase 2)
- PLCL2 (phospholipase C like 2)
- ZNF414 (zinc finger protein 414)
- LOXL2 (lysyl oxidase like 2)
- SPPL2B (signal peptide peptidase like 2B)
- PPP1R13L (protein phosphatase 1 regulatory subunit 13 like)
- PDGFB (platelet derived growth factor subunit B)
- ACBD6 (acyl-CoA binding domain containing 6)
- TROAP (trophinin associated protein)
- ITGB2 (integrin subunit beta 2)
- ZBTB25 (zinc finger and BTB domain containing 25)
- RAP1GAP2 (RAP1 GTPase activating protein 2)
- ELFN1 (extracellular leucine rich repeat and fibronectin type III domain containing 1)
- AHDC1 (AT-hook DNA binding motif containing 1)
- OLFML2A (olfactomedin like 2A)
- SPHKAP (SPHK1 interactor, AKAP domain containing)
- MYO5C (myosin VC)
- CLDN7 (claudin 7)
- SPINDOC (spindlin interactor and repressor of chromatin binding)
- MLLT6 (MLLT6, PHD finger containing)
- SPATA18 (spermatogenesis associated 18)
- SLPI (secretory leukocyte peptidase inhibitor)
- SDF4 (stromal cell derived factor 4)
- POLR2I (RNA polymerase II subunit I)
- FURIN (furin, paired basic amino acid cleaving enzyme)
- CBY1 (chibby 1, beta catenin antagonist)
- GPAM (glycerol-3-phosphate acyltransferase, mitochondrial)
- PCDHB2 (protocadherin beta 2)
- FHOD1 (formin homology 2 domain containing 1)
- SYT3 (synaptotagmin 3)
- CNPY3 (canopy FGF signaling regulator 3)
- TAS1R2 (taste 1 receptor member 2)
- INHBA (inhibin subunit beta A)
- TBC1D24 (TBC1 domain family member 24)
- ELMOD3 (ELMO domain containing 3)
- ARSK (arylsulfatase family member K)
- PWWP3A (PWWP domain containing 3A, DNA repair factor)
- GREM2 (gremlin 2, DAN family BMP antagonist)
- GRAMD1B (GRAM domain containing 1B)
- TSPYL5 (TSPY like 5)
- SNRNP200 (small nuclear ribonucleoprotein U5 subunit 200)
- NKX2-1 (NK2 homeobox 1)
- IKZF2 (IKAROS family zinc finger 2)
- HSPB1 (heat shock protein family B (small) member 1)
- NAV3 (neuron navigator 3)
- CC2D1B (coiled-coil and C2 domain containing 1B)
- BTN2A2 (butyrophilin subfamily 2 member A2)
- MMP14 (matrix metallopeptidase 14)
- BSPRY (B-box and SPRY domain containing)
- MX1 (MX dynamin like GTPase 1)
- CDH24 (cadherin 24)
- HGF (hepatocyte growth factor)
- FZD5 (frizzled class receptor 5)
- LTBP4 (latent transforming growth factor beta binding protein 4)
- PPL (periplakin)
- NPAT (nuclear protein, coactivator of histone transcription)
- GJB2 (gap junction protein beta 2)
- MPP2 (MAGUK p55 scaffold protein 2)
- ESS2 (ess-2 spliceosome associated protein)
- BMERB1 (bMERB domain containing 1)
- EPHX1 (epoxide hydrolase 1)
- TMEM79 (transmembrane protein 79)
- TMT1A (thiol methyltransferase 1A)
- KLHL26 (kelch like family member 26)
- MYO5B (myosin VB)
- GYS2 (glycogen synthase 2)
- MFAP2 (microfibril associated protein 2)
- TRPC7 (transient receptor potential cation channel subfamily C member 7)
- SBK1 (SH3 domain binding kinase 1)
- PDGFA (platelet derived growth factor subunit A)
- KCNH2 (potassium voltage-gated channel subfamily H member 2)
- NEBL (nebulette)
- CXCL1 (C-X-C motif chemokine ligand 1)
- LPL (lipoprotein lipase)
- TMEM207 (transmembrane protein 207)
- H1-3 (H1.3 linker histone, cluster member)
- CD151 (CD151 molecule (Raph blood group))
- TGFB1 (transforming growth factor beta 1)
- STEAP4 (STEAP4 metalloreductase)
- PYGO1 (pygopus family PHD finger 1)
- WDR54 (WD repeat domain 54)
- MBD3 (methyl-CpG binding domain protein 3)
- RND2 (Rho family GTPase 2)
- MSN (moesin)
- RAPGEF3 (Rap guanine nucleotide exchange factor 3)
- CPSF1 (cleavage and polyadenylation specific factor 1)
- PLA2G3 (phospholipase A2 group III)
- GPR63 (G protein-coupled receptor 63)
- RAB11B (RAB11B, member RAS oncogene family)
- CACTIN (cactin, spliceosome C complex subunit)
- CHRNB1 (cholinergic receptor nicotinic beta 1 subunit)
- ABHD14B (abhydrolase domain containing 14B)
- HOXD9 (homeobox D9)
- TMEM39B (transmembrane protein 39B)
- ATMIN (ATM interactor)
- EEIG2 (EEIG family member 2)
- ADGRG2 (adhesion G protein-coupled receptor G2)

Targets supported by Microarrays, PAR-CLIP, qCLASH (10):
CD44, H4C4, TIMP2, KRT81, CAVIN1, COL18A1, KRT19, PPP2R5D, NHSL3, CXCL8

Targets supported by Microarrays, qCLASH (8):
FOXE3, ZNF354B, GYPC, ARL2, TAF6, IFT172, HOXA1, ACSF3

Targets supported by Other, PAR-CLIP (1):
MYT1

Targets supported by PAR-CLIP (2106):
A3GALT2, AAMP, AAR2, ABCA7, ABCB9, ABCF2, ABCF3, ABHD15, ABITRAM, AC011005.1, AC253536.7, ACAD8, ACADVL, ACE2, ACER2, ACIN1, ACOT11, ACP2, ACTB, ACTG1, ACTN1, ACTR1A, ADAM11, ADAM15, ADAM19,
ADAM8, ADAMTS15, ADAMTS7, ADAMTSL1, ADAMTSL2, ADAMTSL5, ADCK2, ADCY9, ADGRD1, ADGRE2, ADGRE5, ADGRF1, ADGRL1, ADHFE1, ADI1, ADIPOR2, ADISSP, ADRA1B, ADRB1, AEBP1, AGAP2, AGBL3, AGO1, AHCY, AHNAK,
AHNAK2, AHSA1, AIMP1, AIP, AK2, AKAP19, AL590132.1, ALAD, ALDH18A1, ALDH7A1, ALG1, ALG12, ALKBH2, ALKBH5, ALOX5, ALPI, ALYREF, AMER1, AMMECR1, AMOT, ANAPC11, ANAPC13, ANAPC2, ANAPC5, ANKH,
ANKRD11, ANKRD13C-DT, ANKRD13D, ANKRD46, ANKRD9, ANKS1A, ANKS6, ANO1, AOC2, AOC3, AP1M1, AP1S1, AP2M1, AP3M1, AP5B1, APEX1, APP, AQP11, AR, ARCN1, AREL1, ARF1, ARGLU1, ARHGAP1, ARHGAP11A,
ARHGAP17, ARHGAP19, ARHGAP27, ARHGAP39, ARHGEF18, ARHGEF37, ARHGEF5, ARID1A, ARL13B, ARMC10, ARMC6, ARNT, ARPC5, ARPC5L, ARRB2, ARRDC2, ASAP3, ASB1, ASB6, ASF1A, ASF1B, ASPNAT, ATF6, ATF6B, ATG12,
ATG13, ATG16L1, ATG5, ATN1, ATOX1, ATP12A, ATP13A3, ATP1B1, ATP5F1D, ATP5ME, ATP5MF, ATP5MF-PTCD1, ATP5MJ, ATP5PF, ATP6V0E2, ATP8B2, ATPAF2, ATXN1L, AURKA, AURKAIP1, B3GAT3, B4GALNT1, B4GALNT4, B4GALT1, BABAM1,
BACE2, BACH1, BACH2, BAG1, BAG3, BAHCC1, BANF1, BATF2, BBOF1, BCAP31, BCAS4, BCKDK, BCL11A, BCL2L12, BCL2L13, BCL2L2, BCL3, BCL7C, BCL9L, BCLAF1, BECN1, BET1L, BICDL1, BICRA, BID,
BIRC3, BLCAP, BLOC1S3, BLOC1S6, BMAL1, BMP2, BMS1, BNC1, BNIP1, BNIP2, BOK, BOP1, BRD2, BRD9, BRI3, BRIP1, BRIX1, BRMS1, BSCL2, BTBD1, BTBD10, BTBD2, BTBD7, BTD, BTN2A1,
BUB1B, BUD13, BYSL, C11orf24, C15orf40, C16orf46, C17orf47, C17orf75, C19orf47, C1orf174, C1orf210, C1orf35, C1orf52, C1QBP, C3orf52, C5orf46, C6orf47, C6orf62, C7orf25, C8orf33, C8orf58, CA7, CACNB1, CACNB3, CALD1,
CALM2, CALML4, CAMK2N2, CAMSAP2, CAMSAP3, CANX, CAPN2, CARD11, CARD8, CARS1, CASP6, CASP8AP2, CASTOR2, CBFB, CBLN2, CBR3, CBS, CBX3, CBX4, CC2D2A, CCAR1, CCDC124, CCDC134, CCDC174, CCDC28B,
CCDC43, CCDC57, CCDC59, CCDC81, CCDC85C, CCDC86, CCDC9, CCDC91, CCDC97, CCN1, CCNA2, CCNB1, CCNJL, CCNK, CCNL1, CCR5, CCT3, CD22, CD2BP2, CD83, CDC20, CDC25C, CDC42BPG, CDC42EP3, CDC42EP4,
CDC42SE2, CDCA2, CDCA3, CDCA5, CDCP1, CDH15, CDK4, CDK5RAP2, CDK9, CDKAL1, CDR2, CDR2L, CDT1, CEBPB, CEBPZOS, CEMIP2, CENPB, CENPO, CEP152, CEP250, CEP55, CEP63, CEP85, CERT1, CES2,
CES3, CFAP20, CFAP298, CFAP68, CFL1, CFP, CHAMP1, CHCHD5, CHEK2, CHFR, CHLSN, CHMP1B, CHST3, CHTF8, CHUK, CIAO2A, CIAO2B, CIZ1, CKAP4, CKB, CLASRP, CLCF1, CLCN3, CLCN7, CLDN12,
CLDN15, CLDN4, CLDND1, CLIC1, CLMN, CLN3, CLN8, CLNS1A, CLOCK, CLP1, CLPB, CLPTM1, CLPX, CLTA, CLU, CMIP, CMKLR1, CMTM3, CMTM7, CMTR1, CNNM4, CNOT12, CNOT3, CNOT4, CNPPD1,
CNPY2, CNST, COG1, COL28A1, COL4A2, COL5A3, COLGALT1, COLQ, COMMD6, COMT, COPS7A, COPS7B, COPZ1, COQ10A, COQ8A, COQ9, CORO2A, COX14, COX15, COX16, COX5B, COX6B2, COX7B, CPA4, CPM,
CPNE7, CPNE8, CPSF7, CR2, CRB1, CRB2, CREBZF, CREM, CRK, CRKL, CRLF3, CRTC2, CRY1, CRYBG1, CSK, CSNK1D, CSNK1G3, CSNK2A2, CSPG5, CST3, CST6, CTBS, CTDSPL, CTDSPL2, CTNNAL1,
CTPS1, CTSC, CTU1, CUL7, CUX1, CUX2, CWC22, CWC25, CXADR, CXCL16, CYB561A3, CYB561D1, CYB5A, CYB5R3, CYP51A1, D2HGDH, DAB2IP, DAD1, DAZAP2, DBR1, DCAF11, DCAF4, DCAF6, DCAF7, DCAF8,
DDA1, DDB2, DDHD1, DDIT3, DDR1, DDRGK1, DDX10, DDX11, DDX23, DDX31, DDX39B, DDX3X, DENND2B, DENND4B, DERA, DFFA, DGAT2L6, DGKD, DGKZ, DHCR7, DHX33, DHX34, DHX38, DHX8, DIPK1A,
DIPK2A, DIRAS1, DIXDC1, DKC1, DMAC2L, DMBT1, DMKN, DNAAF5, DNAH2, DNAI4, DNAJA1, DNAJA2, DNAJB2, DNAJB4, DNAJB9, DNAJC11, DNAJC15, DNAJC21, DNAJC9, DNASE1, DNASE1L3, DNPH1, DNTTIP1, DOC2B, DOCK1,
DOK2, DOLK, DONSON, DPH7, DPP3, DPP4, DPP9, DPY19L4, DRC4, DRG1, DRICH1, DSC2, DSTYK, DTNBP1, DUSP12, DUSP18, DUSP26, DUSP4, DVL3, DYNC2I2, DYRK1B, E2F2, E2F4, EARS2, EBNA1BP2,
EBP, ECE1, ECHS1, ECSIT, EEF1A1, EEF1A2, EEF1AKMT3, EEF1D, EFCAB14, EFL1, EFNA4, EFNB1, EGLN2, EHBP1L1, EI24, EIF1AD, EIF1AX, EIF2AK1, EIF2B2, EIF3H, EIF5A, ELF3, ELF4, ELL, ELOB,
ELOF1, ELP3, ELP5, EMB, EMC1, EMC10, EMC6, EMC7, EMC9, EML3, EN2, ENO1, ENO2, ENSA, ENSG00000197991, ENSG00000204422, ENSG00000254692, ENSG00000257390, ENSG00000260836, ENSG00000284292, ENSG00000286268, ENTREP1, EP400, EPB41L4B, EPHA1,
EPN1, EPN2, EPPK1, EPS8L2, ERAL1, ERCC3, ERCC4, ERF, ERFE, ERG28, ERLIN2, ERN1, ERRFI1, ESCO2, ESRP1, ESRP2, ESRRA, ETNK2, ETV3, ETV4, ETV5, EVI5L, EXO1, EXOC7, EXOSC10,
EXOSC6, EXOSC7, EXTL3, EZH2, F10, F2RL1, FADS1, FADS2, FADS3, FAM110A, FAM120AOS, FAM135A, FAM13A, FAM204A, FAM20C, FAM216A, FAM234A, FAM50A, FAM53B, FAM53C, FAM89B, FANCD2, FANCF, FANCG, FARS2,
FASTKD2, FASTKD4, FBL, FBXL18, FBXL19, FBXL2, FBXL3, FBXO21, FBXO31, FBXO44, FBXO5, FDXR, FECH, FER, FERRY3, FGF2, FGFR4, FGFRL1, FGR, FH, FHDC1, FHIP1B, FHL1, FIGN, FITM2,
FKBP1C, FKBP8, FKBPL, FKRP, FLAD1, FLOT1, FLOT2, FLYWCH1, FMNL1, FOXC1, FOXD4L1, FOXP2, FOXRED2, FREM3, FRMD8, FTSJ3, FUT1, FUT8, FYRD1, FZD10, FZD7, FZR1, GAA, GABPA, GABRA5,
GADD45A, GADD45GIP1, GALNT6, GAPT, GATAD1, GATAD2A, GATD1, GBP3, GCLC, GCNT4, GDF15, GDF7, GDI2, GEMIN2, GEN1, GFOD1, GGA2, GGA3, GGH, GID8, GIGYF2, GINS1, GINS3, GIT1, GJB3,
GLB1L2, GLMP, GLOD4, GLRX5, GM2A, GMEB1, GMEB2, GMNN, GNA11, GNAI2, GNB3, GNL3, GNL3L, GOLGA3, GOLGA5, GOLPH3, GOSR2, GOT1, GPAA1, GPATCH2, GPC1, GPI, GPN2, GPR137, GPR153,
GPR157, GPR161, GPR174, GPR179, GPRC5A, GPRC5C, GPX4, GRAMD1C, GRAMD4, GREM1, GRIK4, GRIN2A, GRINA, GSS, GTF2B, GTF2E2, GTF2F1, GTPBP1, GTPBP2, GTPBP4, GTPBP6, GUSB, GYG1, H1-4, H2AC11,
H2AC17, H2AZ1, H2BC12, H3-3B, H3C1, H3C8, H6PD, HACD3, HAS3, HASPIN, HAX1, HBS1L, HCLS1, HDAC11, HDAC2, HDAC4, HDGF, HEBP1, HELZ2, HEPACAM, HEPHL1, HES1, HEXB, HEXIM1, HGH1,
HHATL, HIC2, HIGD2A, HIST1H3B, HIST2H2AA3, HIST2H2AA4, HLA-A, HLA-E, HM13, HMG20A, HMGA1, HMGB1, HMGCR, HMGXB3, HMOX1, HNRNPDL, HNRNPH1, HNRNPH3, HNRNPU, HOXB13, HOXB3, HOXC6, HPS5, HR, HRAS,
HROB, HS6ST1, HSD17B13, HSF1, HSH2D, HSPA1L, HTR1D, HYAL3, HYCC1, HYPK, IBA57, ICAM1, IDI1, IER5, IFIT3, IFIT5, IFNLR1, IFT122, IFT46, IFT54, IGF2, IGF2BP3, IGFBP2, IGFBP4, IGSF8,
ILF2, ILKAP, IMPDH1, IMPG2, INCENP, INO80B, INPP5B, INPP5K, INSM2, INTS13, INTS5, IP6K2, IPO4, IPO9, IQGAP3, IRAK4, IRF1, IRF2BP1, IRF9, IRX4, IRX6, ISG20L2, ISOC2, IST1, ITGA3,
ITGAE, ITGB1, ITM2C, ITPKC, ITPR3, ITPRIP, ITSN1, IWS1, JADE1, JADE3, JKAMP, JMJD1C, JMY, JPT1, KANK2, KANSL1, KAT2A, KAT6A, KAT7, KATNB1, KATNIP, KCND3, KCNH6, KCNMB3, KCNU1,
KCTD10, KCTD13, KCTD14, KCTD20, KDELR2, KDM4B, KDSR, KHDRBS1, KHNYN, KIAA0040, KIAA0930, KIAA1191, KIAA1217, KIAA1671, KIF14, KIF18B, KIF26A, KIFBP, KIFC3, KLC2, KLF16, KLHDC2, KLHL11, KLHL12, KLHL15,
KLHL18, KLHL2, KLHL21, KLHL22, KLHL24, KLHL33, KMT2E, KPNA2, KRI1, KRT7, KRTAP4-1, KTI12, LAD1, LAMC2, LAMTOR1, LANCL1, LARGE1, LARGE2, LARP6, LATS2, LBHD1, LCLAT1, LDLRAP1, LEF1, LEO1,
LGALS3, LGALS3BP, LHFPL2, LHX2, LHX9, LIF, LIMD1, LIN28B, LINC02693, LINS1, LIPA, LITAF, LMAN2, LMNA, LMO4, LMO7, LMTK3, LONP1, LPAR6, LPCAT1, LPCAT4, LPXN, LRP10, LRP5, LRRC47,
LRRC57, LRRC59, LRRN1, LRWD1, LSM10, LSM11, LSM2, LTAP1, LY6E, LYPLA2, LYRM4, LZTS2, MACC1, MAEA, MAFF, MAFG, MAFK, MAGEA12, MAGEA3, MAGEC1, MAGOH, MAIP1, MAMDC4, MAML3, MAMSTR,
MAN1A2, MAN2A2, MAN2B1, MAN2B2, MANBAL, MANEA, MAP1LC3B, MAP1S, MAP2K2, MAP3K6, MAP3K8, MAP4K2, MAP7D1, MAPK11, MAPK7, MAPKAPK2, MAPKAPK3, MAPKBP1, MAPRE1, MAPRE3, MARCHF8, MARCHF9, MARF1, MARK4, MAST2,
MAX, MBNL1, MBTPS1, MCAM, MCCC2, MCM3, MCRIP1, MCRS1, MCTS2, MCUR1, MDFI, MDFIC, MDK, MECP2, MED21, MED25, MED26, MEN1, MESD, MESP1, METTL13, METTL16, METTL21A, METTL25B, METTL3,
METTL6, MEX3C, MEX3D, MFAP1, MFSD11, MFSD12, MGAT1, MGAT4A, MGLL, MGME1, MGRN1, MGST1, MGST3, MICOS10, MICU1, MIEF1, MINDY4, MIP, MIS18BP1, MISP, MKI67, MLC1, MLEC, MLF1, MLF2,
MLX, MLXIPL, MLYCD, MMADHC, MOGS, MORC2, MORN3, MOV10, MPDU1, MPHOSPH10, MPI, MPP7, MPV17, MPV17L2, MRGBP, MROH6, MRPL2, MRPL24, MRPL28, MRPL37, MRPL38, MRPL39, MRPL42, MRPL43, MRPL44,
MRPL51, MRPS11, MRPS14, MRPS15, MRPS18A, MRPS2, MRPS25, MRPS5, MRPS9, MRRF, MRS2, MSH2, MSH5, MSL3, MSRB3, MST1R, MTA1, MTERF4, MTHFD2, MTMR8, MTO1, MTOR, MTRNR2L5, MUC13, MVP,
MXD4, MYBBP1A, MYBL1, MYCBP, MYCL, MYH11, MYH13, MYH14, MYL12A, MYO15A, MYO18A, MYO19, MYO1E, MYO9B, MYOCD, MYOM1, MYRF, MYSM1, MYT1L, MZB1, MZF1, N4BP1, N4BP2L1, NAA40, NAB2,
NACA, NADK, NAGPA, NAIF1, NAMPT, NAP1L3, NAPRT, NAT14, NBPF12, NCBP1, NCBP2, NCKIPSD, NCLN, NCOR2, NCS1, NCSTN, NDE1, NDUFA2, NDUFA8, NDUFB11, NDUFB9, NDUFC1, NDUFS2, NDUFS8, NECTIN1,
NECTIN2, NECTIN4, NEDD8, NEK2, NEK9, NELFA, NENF, NEU1, NF2, NFATC2, NFATC2IP, NFIB, NFIL3, NFKBIA, NFKBIB, NFKBIL1, NFRKB, NGDN, NGRN, NHERF1, NIP7, NIPAL1, NISCH, NKAPD1, NKX1-2,
NLE1, NLGN2, NLRP12, NLRP2, NMB, NME6, NMT2, NNMT, NOAZFP, NOL4L, NOLC1, NOMO1, NOP10, NOP14, NOP56, NOPCHAP1, NOS1AP, NPM1, NPM3, NQO2, NR2C2AP, NRDE2, NREP, NRIP3, NSUN5,
NTN1, NTSR1, NUCB1, NUCLEOLIN, NUDC, NUDCD1, NUDT19, NUDT5, NUF2, NUP107, NUP35, NUP58, NUP62CL, NUSAP1, NUTM2D, NWD1, NXN, NXT1, OAS3, OCEL1, OCIAD1, OCLN, OGFOD2, OGFR, ONECUT3,
OPN3, OR12D3, OR1L3, ORAI3, ORC1, ORC6, OS9, OSBPL2, OSBPL9, OSGIN1, OSGIN2, OSTC, OSTM1, OTUB1, OTUD4, OTUD7B, OVGP1, OXA1L, P2RY8, PA2G4, PACS2, PAF1, PAFAH1B2, PAFAH1B3, PAK1IP1,
PAK6, PALM2, PANX2, PAQR7, PARD6B, PARD6G, PARG, PARM1, PARN, PARP1, PARP10, PARP4, PATL1, PAXBP1, PAXIP1, PBX1, PCBD1, PCBP1, PCBP2, PCDH10, PCDHGA4, PCK2, PCNA, PCNP, PCSK7,
PDAP1, PDCD11, PDE1C, PDE8A, PDE9A, PDHB, PDLIM2, PDLIM3, PDLIM7, PDP1, PDP2, PDXDC1, PDZD8, PEDS1, PELP1, PER1, PEX11A, PEX11B, PEX13, PEX26, PFDN2, PFN2, PGAM5, PGAP6, PGK1,
PGRMC1, PHC3, PHF10, PHF24, PHLDA3, PHLDB2, PHRF1, PHYKPL, PI3, PI4KB, PIERCE1, PIGM, PIGT, PISD, PITRM1, PIWIL1, PKD1, PKD2, PKD2L2, PKMYT1, PKN1, PKN3, PKP3, PLAUR, PLBD2,
PLCD3, PLCG1, PLEK2, PLEKHG2, PLEKHG5, PLEKHJ1, PLEKHM2, PLEKHO1, PLK1, PLK3, PLK4, PLPP2, PLPP3, PLPP4, PLPP5, PLRG1, PLXNB3, PNKD, PNPLA2, PNRC2, PODXL, POGK, POLDIP2, POLE3, POLE4,
POLR1C, POLR1D, POLR1F, POLR2A, POLR2J, POLR3H, POLRMT, POMGNT2, POMT1, PON1, POP1, POP7, POU2F2, PPARD, PPFIA3, PPIB, PPIH, PPM1B, PPM1F, PPP1CA, PPP1R14B, PPP1R2, PPP1R27, PPP1R3E, PPP1R7,
PPP2R2C, PPP5C, PPP6R1, PPP6R2, PPT2, PRCC, PRCP, PRDM1, PRDM10, PRDM15, PRDM16, PRDX1, PREPL, PRIM2, PRKAR1A, PRKCA, PRMT1, PRMT2IP, PRNP, PROSER1, PRPF18, PRPF38B, PRPS1, PRPSAP1, PRPSAP2,
PRR13, PRRC1, PRRC2A, PRRG3, PRXL2B, PSMA2, PSMB1, PSMB10, PSMB6, PSMD3, PSMD5, PSMD6, PSMD7, PSMD8, PSPC1, PTBP1, PTOV1, PTPN1, PTPN6, PTPN9, PTPRS, PTTG1, PUF60, PUS3, PUS7L,
PXMP4, PYGO2, PYROXD1, QDPR, QPCTL, QSOX1, QSOX2, R3HCC1, R3HDM2, RAB10, RAB11A, RAB11FIP3, RAB11FIP4, RAB11FIP5, RAB14, RAB23, RAB27B, RAB3D, RAB3IP, RAB5C, RAB7A, RAC3, RACGAP1, RAD1, RAD23A,
RAD51AP1, RALBP1, RAP2C, RARS2, RASIP1, RASSF3, RAVER1, RBBP4, RBM10, RBM22, RBM33, RBM4, RBM47, RBM6, RBM7, RBMXL1, RBPJ, RCC1, RCC1L, RCE1, RDH10, RDH11, REL, REPIN1, REXO4,
RFC3, RFC4, RFC5, RFFL, RFTN1, RFX1, RFX5, RGS2, RGS3, RHBDD3, RHEB, RHOB, RHOBTB2, RHOD, RHOF, RHOG, RHOT2, RHPN2, RILPL1, RIPK4, RIPOR1, RMI2, RMP64, RNASEH2A, RNASEH2B,
RNASEH2C, RND3, RNF111, RNF123, RNF128, RNF187, RNF215, RNF220, RNF26, RNF38, RNF4, RNF43, RNF44, RNF6, ROR2, RPAP1, RPAP3, RPF2, RPL10, RPL12, RPL18, RPL22, RPL23, RPL24, RPL27A,
RPL3, RPL30, RPL35A, RPL4, RPL7A, RPLP2, RPP14, RPP25, RPRD1A, RPS19, RPS23, RPS29, RPS6KA1, RPS6KA4, RPS6KB2, RPS8, RPS9, RPSA, RRP15, RRP1B, RRP9, RTL10, RTL8A, RTN4, RUFY2,
RUNX1, RUNX2, RUVBL1, RXFP1, RYR3, S1PR1, SAC3D1, SACK1H, SACM1L, SACS, SAE1, SAMD4B, SAMD8, SAMM50, SAMTOR, SAR1B, SARS2, SAT2, SBF1, SBNO2, SCAF1, SCAF4, SCAMP2, SCAMP5, SCARA3,
SCARB1, SCFD1, SCG2, SCLT1, SCPEP1, SCYGR2, SDC3, SDE2, SDHA, SDHAF2, SDHC, SDHD, SEC14L2, SEC22C, SECTM1, SELENOI, SEMA3A, SEMA4D, SEMA6B, SEPTIN11, SEPTIN2, SEPTIN5, SERINC2, SERPIND1, SERPINE2,
SERPINH1, SERTAD1, SERTAD2, SET, SETD7, SF3A2, SF3B5, SFMBT1, SFN, SFSWAP, SGO2, SGPL1, SGSH, SH2D3A, SH2D4A, SH3BP5L, SH3PXD2B, SH3YL1, SHANK1, SHARPIN, SHE, SHISAL1, SHTN1, SIAH2, SIDT2,
SIGMAR1, SIRT2, SLAMF1, SLC10A7, SLC11A2, SLC12A9, SLC17A9, SLC18A3, SLC1A4, SLC1A5, SLC20A2, SLC25A11, SLC25A23, SLC25A37, SLC26A6, SLC29A1, SLC29A2, SLC29A3, SLC2A1, SLC30A5, SLC30A8, SLC35A2, SLC35B1, SLC35B3, SLC35F2,
SLC35F6, SLC37A4, SLC39A10, SLC39A13, SLC39A14, SLC39A4, SLC39A7, SLC39A8, SLC3A1, SLC41A1, SLC43A1, SLC44A1, SLC44A4, SLC46A1, SLC4A11, SLC4A1AP, SLC4A2, SLC4A4, SLC50A1, SLC52A2, SLC5A6, SLC60A1, SLC6A11, SLC6A8, SLC6A9,
SLC71A1, SLC7A6OS, SLCO2B1, SLIRP, SLX4, SMARCAL1, SMARCB1, SMARCC2, SMARCD1, SMG9, SMIM15, SMIM7, SMUG1, SMYD3, SNAP23, SNAP29, SNAPC4, SND1, SNIP1, SNRPB2, SNRPC, SNRPE, SNTB1, SNX1, SNX11,
SNX17, SNX18, SOCS3, SOCS6, SOD2, SORBS3, SORD, SOX12, SOX5, SP140L, SPAG5, SPATA2L, SPATA33, SPATS2, SPATS2L, SPCS3, SPDL1, SPDYC, SPICE1, SPINT2, SPRY1, SPTB, SQSTM1, SRA1, SRC,
SRF, SRGN, SRP14, SRP19, SRP9, SRSF11, SSB, SSNA1, SSPOP, SSR1, ST3GAL1, ST3GAL2, ST3GAL4, ST6GALNAC4, STAMBPL1, STARD3, STARD8, STARD9, STAT2, STAT5B, STIM1, STK11, STK17A, STMN1, STMP1,
STRN3, STT3A, STXBP1, STYK1, SUB1, SUN2, SUPT4H1, SUSD2, SWI5, SYNPO, SYS1, SYT12, SYVN1, SZRD1, TACC3, TACO1, TAF15, TAF3, TAF4, TAF6L, TAOK2, TAP2, TARDBP, TARS2, TBC1D13,
TBC1D14, TBC1D16, TBC1D32, TBC1D5, TBCA, TBCE, TBCEL, TBKBP1, TBL1X, TBL2, TCEAL4, TCEANC2, TCF12, TCF19, TCF20, TCHP, TCN1, TCOF1, TCTA, TDG, TDRP, TEAD2, TEDC2, TENT5C, TERF1,
TERF2IP, TFDP2, TFE3, TFG, TFIP11, TG, TGFBR3, TGIF2, THAP4, THOC1, THOC3, THOC7, THRA, TIGAR, TIGD2, TIMM22, TIPIN, TJAP1, TJP2, TLCD1, TLR1, TM4SF18, TM7SF2, TMBIM4, TMBIM6,
TMCO1, TMED3, TMEM101, TMEM115, TMEM123, TMEM127, TMEM132A, TMEM147, TMEM161A, TMEM161B, TMEM18, TMEM201, TMEM209, TMEM214, TMEM218, TMEM222, TMEM237, TMEM25, TMEM259, TMEM41A, TMEM54, TMEM64, TMEM65, TMEM67, TMEM68,
TMEM86B, TMEM91, TMEM94, TMUB2, TMX2, TNC, TNFAIP1, TNFAIP2, TNFAIP8, TNFRSF12A, TNFRSF1A, TNIP1, TNIP2, TNK2, TNKS2, TNRC6A, TNS3, TOB1, TOE1, TOGARAM1, TOM1L1, TOMM22, TOMM40, TOMM5, TOMM6,
TONSL, TOP1MT, TOR1A, TOR1AIP1, TOR1AIP2, TP53I3, TPGS2, TPI1, TPM4, TPRN, TRA2B, TRAF1, TRAF3IP3, TRAK1, TRAK2, TRAPPC4, TRIB3, TRIM21, TRIM32, TRIM4, TRIM41, TRIM5, TRIM50, TRIM52, TRIM56,
TRIM59, TRIM72, TRIP13, TRIR, TRMT112, TRPC4AP, TRPM8, TRPV3, TSEN15, TSFM, TSKU, TSN, TSPAN17, TSPAN3, TSPAN9, TTC1, TTC13, TTC7A, TTK, TTLL3, TTPAL, TUBA1C, TUBA4A, TUBA4B, TUBB2A,
TUBGCP4, TUFT1, TULP4, TUSC2, TWF1, TXLNA, TXNDC11, TXNL4B, TYK2, TYSND1, UBA52, UBAC1, UBALD1, UBB, UBC, UBE2B, UBE2C, UBE2D4, UBE2E2, UBE2F, UBE2I, UBE2J2, UBE2L3, UBE2QL1, UBE2R2,
UBE2T, UBE3B, UBL4A, UBL5, UBN1, UBP1, UBQLN4, UBXN1, UBXN2A, UCHL1, UFM1, UGT2B17, UHRF1, UMAD1, UNC13B, UNC50, UNG, UPK1A, UQCC6, URGCP, URGCP-MRPS24, UROD, USP15, USP19, USP3,
USP36, USP37, USP43, USP5, USP53, USP6, USPL1, UTP11, UTP3, UVRAG, UVSSA, VAMP8, VARS2, VAV3, VCL, VCP, VDAC2, VEGFA, VGLL4, VMA21, VOPP1, VPS26C, VPS37B, VPS45, VPS51,
VPS52, VRK1, VRTN, VSIR, VWA1, WARS2, WASF2, WBP11, WBP1L, WDR12, WDR24, WDR35, WDR37, WDR45B, WDR74, WDR76, WDR81, WDR91, WFS1, WHAMM, WHR1, WNK4, WNT10B, WNT7B, WNT8B,
WRAP53, XKR8, XPNPEP2, XRCC1, XRCC2, YARS2, YBX3, YDJC, YIPF5, YKT6, YLPM1, YME1L1, YTHDC1, YTHDF1, YWHAH, ZBED4, ZBTB1, ZBTB22, ZBTB7B, ZC3H13, ZC3H14, ZC3H15, ZC3H18, ZC3HAV1, ZCCHC8,
ZDHHC1, ZDHHC12, ZFAND1, ZFAND2B, ZFP41, ZFP62, ZFYVE27, ZGRF1, ZHX3, ZIC2, ZKSCAN5, ZKSCAN8, ZMAT3, ZMIZ2, ZMYM3, ZMYND19, ZNF175, ZNF197, ZNF211, ZNF217, ZNF226, ZNF23, ZNF263, ZNF280B, ZNF281,
ZNF296, ZNF3, ZNF317, ZNF324, ZNF324B, ZNF329, ZNF335, ZNF346, ZNF365, ZNF37A, ZNF398, ZNF408, ZNF417, ZNF432, ZNF440, ZNF470, ZNF490, ZNF503, ZNF513, ZNF518A, ZNF529, ZNF543, ZNF549, ZNF551, ZNF559,
ZNF561, ZNF564, ZNF598, ZNF614, ZNF615, ZNF621, ZNF623, ZNF628, ZNF669, ZNF689, ZNF691, ZNF7, ZNF711, ZNF721, ZNF726, ZNF764, ZNF768, ZNF771, ZNF786, ZNF789, ZNF81, ZNF830, ZNF850, ZNF90, ZNHIT1,
ZNHIT2, ZNRD2, ZPR1, ZSCAN29, ZSCAN30, ZSCAN32

Targets supported by PAR-CLIP, qCLASH (134):
ABR, ABT1, ACAA2, ACE, AKAP8L, ALDH1A3, ARHGEF7, ASAP2, ATG9A, ATP9A, BAX, BRMS1L, BSDC1, CCDC9B, CHCHD1, CHD1, CHP1, CNEP1R1, COMMD2, COX6A1, COX8A, CRABP2, CTC1, DCAF13, DDIT4,
DDOST, DDX46, DSG2, DUSP2, EEF2, EIF2S2, EIF4EBP2, ENSG00000258674, FCF1, FOSL1, FTL, FZD6, GLS, GOLGA2, GPSM1, GRK2, GRPEL1, GSTP1, H3-5, HARS2, HDAC7, HDGFL2, HMGA2, HMGB2, HSP90B1,
HSPA8, ISCU, KIRREL1, KLHL42, LETMD1, LSM4, LTBR, MAP4K5, MARCKSL1, MEAF6, MED19, MGAT4B, MICAL2, MMP15, MMS19, MRPL10, MT-CO2, MT-ND4, MYC, NAA15, NCAPD3, NDUFA7, NELFB, NIBAN2, NUFIP2,
NUP43, PANK2, PDIA3, PERP, PFKL, PIM1, PITPNM1, PLEKHH3, PNPO, POLR1E, POLR2C, QARS1, RAB34, RAB5IF, RAN, RBMX2, RPL13, RPL19, RPL8, RPS19BP1, RPS24, RPS7, RTN3, RUSF1, SAFB,
SELENOS, SLC19A2, SLC26A11, SLC30A6, SLC35E1, SNU13, SNX27, SPRING1, SRSF1, STIMATE, TBC1D4, TEP1, TOMM34, TRAPPC1, TSC22D1, TSG101, TTC38, TWNK, TYMS, UBE2Z, UBE3C, UBTD2, ULK1, VPS13C, VPS4B,
WDR1, XAB2, XPC, XRCC6, YOD1, ZFP36L1, ZNF267, ZNF646, ZNF703

Targets supported by qCLASH (214):
HNF1B RAB38 ZC3HC1 MTHFD1L ZNF85 PLEKHA7 RPS28 RPL14 RAB2B P2RX5-TAX1BP3 OVCH2 MT-ND3 COX5A CLDN1 TBCB XK SUMO2 PHF19 COQ5 DNAJC8 NHLRC2 MBOAT1 PPA2 SCP2 INTS4
TCP1 MYG1 RNPS1 PFN1 METTL24 SPIRE1 MT-CYB VSIG1 NIT2 EVC ZNF92 CYTH1 CPSF4 SLC40A1 H4C5 TBC1D2B IFRD2 ADAMTS2 METRNL ABCA12 LMCD1 AP2S1 OBI1 LSG1 RABGGTB
ALG2 TM9SF2 SRM TDP2 ENSG00000273154 ZKSCAN2 PRKAG2 MT-ATP8 ARRDC3 EIF2S3 SMYD5 ETHE1 ZNF641 DPH2 TMEM256-PLSCR3 IRAK2 SPCS2 GAS6 ERH ZNF565 CDK5 MCU GK5 SNRNP40 DYNLT1
TCF7 CAPN1 MT-CO1 TRIM25 EREG MTMR14 ENSG00000268400 RPL18A RLIG1 MT-ND2 CAMKMT TYMP MT-CO3 PSMB2 PGAM1 RBM41 RRAGA KCTD3 PGGT1B LIX1L ENSG00000284946 FXN TPM3 HERPUD2 SPTBN4
PAX8 FOXK1 FOXI3 GTF2F2 GINS2 PRXL2C SETD6 RPL9 WWC2 MKRN2 ABCB7 EEF1G CASP4 KCTD9 COXFA4 GID4 DSG3 TMT1B RIN1 RPLP1 CDC73 RFK GABRQ MT-ND4L BOLA3
TTC8 GDF2 CTAGE8 SIKE1 H2AX HUS1 SMN1 LYZ WASHC2A NDUFA9 POLR2G H4C1 FAAP100 MT-ND1 LRRC40 RARS1 ARPC3 GNG5 ENSG00000268173 ANAPC1 AKR1B1 ARPC2 DCTPP1 MTA2 RANBP1
SAP18 LYPLA1 FTH1 SKA3 NOTCH2NLC EPHB3 ARHGEF11 EHD4 SNX3 HCCS ZNF728 LAMP1 RPUSD3 ZNF681 CYTH3 RPS3 RPL5 TSLIG3A UXT PDCD2 DDX50 RPS3A KIF13B PLCB3 BCAM
B2M STX12 GLDC ZNF791 SUFU TP53BP2 SRXN1 GPHRA ZXDC FAF1 ACAD9 ERCC8 SEPSECS NT5DC1 SLFN13 NSUN2 HEATR5B UBASH3B RPS21 H4C3 ADAMTS3 RPL41 PPP1R18 MT-ATP6 DCTN6
